# methanogenesis

Organism: Candida tropicalis MYA-3404
Source: Gene Ontology annotations
Aspect: biological process
Evidence codes: IEA electronic annotation

The chemical reactions and pathways resulting in the formation of methane, a colorless, odorless, flammable gas with the formula CH4. It is the simplest of the alkanes.

Genes annotated directly (1):
- SAM2 (methionine adenosyltransferase): acts upstream of or within, IEA

Identifier: GO:0015948
Synonyms: methane biosynthesis; methane biosynthetic process
Parent terms: is a anaerobic respiration; is a methane metabolic process; is a energy derivation by oxidation of reduced inorganic compounds; is a alkane biosynthetic process
